Organism: Rattus norvegicus
Source: Alliance of Genome Resources disease annotations
Evidence codes: IEA electronic annotation

Associated genes (1):
- Ccdc146 (coiled-coil domain containing 146): implicated via orthology, IEA based on CCDC146 (Hsa)

Disease: spermatogenic failure 94
A spermatogenic failure characterized by multiple morphologic abnormalities of the sperm flagella and markedly reduced progressive sperm motility that has material basis in homozygous mutation in the CCDC146 gene on chromosome 7q11.23.
Identifier: DOID:0070593
Synonyms: SPGF94
Parent terms: is a autosomal recessive disease; is a spermatogenic failure
